# plus-end-directed microtubule motor activity

Organism: Canis lupus familiaris
Source: Gene Ontology annotations
Aspect: molecular function
Evidence codes: IBA biological aspect of ancestor; IEA electronic annotation

A motor activity that generates movement along a microtubule toward the plus end, driven by ATP hydrolysis.

Genes annotated directly (1):
- KIF18A (kinesin family member 18A): enables, IBA; IEA

Genes annotated directly: enables, IEA (8):
KIF11, KIF19, KIF1B, KIF14, KIF20A, KIF1A, KIF20B, KIF21A

Genes annotated directly: enables, IBA (5):
- KIF16B (kinesin family member 16B)
- KIF17 (kinesin family member 17)
- KIF18B (kinesin family member 18B)
- KIF3B (kinesin family member 3B)
- KIF5B (kinesin family member 5B)

Identifier: GO:0008574
Synonyms: ATP-dependent microtubule motor activity, plus-end-directed; ATP-dependent plus-end-directed microtubule motor activity; microtubule motor activity, plus-end-directed; plus-end-directed ATP-dependent microtubule motor activity
Parent terms: is a microtubule motor activity
